GO term: protein deubiquitination
Species: Aspergillus nidulans FGSC A4
Database: Gene Ontology annotations
Description: The removal of one or more ubiquitin groups from a protein.
Identifier: GO:0016579
Synonyms: deubiquitination; protein deubiquitinylation; protein deubiquitylation
Parent terms: is a protein modification by small protein removal
Child terms with annotated genes: protein K63-linked deubiquitination (1)
Aspect: biological process
Evidence codes: IEA electronic annotation

Genes annotated directly: involved in, IEA (18):
ANIA_03711, ANIA_08074, ANIA_02267, ANIA_04458, ubp16, ANIA_02507, ANIA_07422, ANIA_06913, ANIA_03003, ANIA_05186, ANIA_10722, ANIA_11102, ANIA_06354, creB, ANIA_00927, ANIA_04492, ANIA_06164, ANIA_02072
